Gene set: HP_APLASIA_HYPOPLASIA_OF_THE_4TH_FINGER
Species: Homo sapiens
Database: MSigDB 2026.2.Hs, Human Phenotype Ontology
Description: Aplasia/Hypoplasia of the 4th finger. A small/hypoplastic or absent/aplastic 4th (ring) finger. [https://orcid.org/0000-0002-0736-9199]
Exact source: HP:0009272

Members (7):
NOG, HOXA13, MECOM, COL2A1, GDF5, ZRSR2, TBX3
